Organism: Rattus norvegicus
Source: Gene Ontology annotations
Aspect: biological process
Evidence codes: IMP mutant phenotype

Genes annotated directly (2):
- Elovl4 (ELOVL fatty acid elongase 4): involved in, IMP PMID:32780351; IMP PMID:37491316
- Syne1 (spectrin repeat containing nuclear envelope protein 1): involved in, IMP PMID:24191017

GO term: negative regulation of mini excitatory postsynaptic potential
Any process that decreases the frequency, rate or extent of mini excitatory postsynaptic potential. Mini excitatory postsynaptic potential is a process that leads to a temporary increase in postsynaptic potential due to the flow of positively charged ions into the postsynaptic cell, induced by the spontaneous release of a single vesicle of an excitatory neurotransmitter into the synapse.
Identifier: GO:0061886
Parent terms: is a regulation of mini excitatory postsynaptic potential; is a negative regulation of excitatory postsynaptic potential
Regulates: negatively regulates mini excitatory postsynaptic potential
